Organism: Homo sapiens
Source: ChEA3, Enrichr query co-occurrence library
Content: the 300 genes that most often appear with the factor in gene lists submitted for enrichment analysis

Co-occurring genes (298):
MRPS7, MRPS12, NCOA3, DNPEP, BHLHE40, ITM2C, MRPL41, DDR2, PRNP, HOOK2, HOOK1, EPRS1, AURKB, CTDSP2, LRIG1, PKN1, PXDN, ABCB1, CELSR1, POLR1B, POLR1G, FLNB, PRKCSH, MLF2, TRAF3,
ALDOA, EIF4EBP1, GNPDA1, EGR1, CYC1, FANCA, UQCRC1, PDPK1, GDF15, SLC25A39, ACTB, PIM3, TUBA4A, GAPDH, PITRM1, AHCY, PSMA7, APRT, EEF2, HSPD1, HHAT, MRPL4, JUN, SRMS, FASN,
PTMA, MDH2, GPX4, DDIT4, ADRM1, GUK1, SPPL2B, MRPS34, IVNS1ABP, UCK2, CHEK2, ATP5F1D, MKNK2, RPL28, ACO2, TSPO, HSP90AB1, FKBP4, DCTPP1, HSPA8, RPS2, CDKN1A, CHCHD10, TFRC, SLC19A1,
NOCT, SGK1, MRPL13, DTYMK, TRIM28, PTP4A3, STK25, LDHA, GSTP1, MCM6, HSPE1, RUVBL2, PKM, ATF4, CSRP1, HMGA1, DDOST, MCM3, PRDX2, ATP1B1, ATP1A1, TOMM40, DHX15, PARK7, MRPL12,
EIF5A, FEM1C, ACOT7, KHSRP, SGK3, SQSTM1, ATG4B, TUBA1B, MGST1, PRMT1, PPIF, RPL18, NAPSA, COX5A, RPS15, ATP5MC1, TIMM13, ETFB, IDH2, ATAD3A, NDUFB10, TAGLN2, ID1, PHB2, LSM4,
CEBPB, BSG, CSTB, EEF1D, ECI1, ENO1, POLR2D, PFDN2, RPS5, SLC25A3, RANBP1, RRS1, RPL35, MAT2A, RPL8, GTPBP4, NDUFB9, FHL2, RAN, IMPDH2, ZFP36L1, HNRNPU, PUS1, COLEC11, AAMP,
PSMD1, MRPS2, MRPS26, NOL6, RPL13A, MYBBP1A, SDHB, NDUFS7, POLD2, HINT1, NUCLEOLIN, NPPC, EIF6, ANXA2, AURKAIP1, JUNB, UQCR10, FTH1, PIGU, DDX39A, C1QBP, PHB1, PEBP1, FAM162A, NDUFV1,
PLEKHB2, NDUFA10, TUBB4B, GNAS, HDGF, YBX1, HSPB1, ATP5F1B, SLC25A11, NFKBIA, HSPA9, CLUH, GPC1, FBL, RACK1, DUSP12, EDF1, COX4I1, NDUFS8, ATP5F1C, PSMC3, SORD, RPS3, PUF60, RPL3,
MRTFA, PLEC, RPL10A, ATP5F1A, PLPPR3, RPL37A, UBE2T, ATP5MC3, CCT3, SRCAP, NEDD4L, STIP1, TPI1, GOT2, LSM7, RPS24, SMIM29, SERPINB8, EIF3B, DLEC1, CKB, MYC, RPL19, SLC25A21, BOK,
RPL7A, RPL12, TNS3, FKBP5, MRPL28, LRRFIP1, MRPL15, RNF4, TUFM, GPT2, UQCR11, PFKP, PRDX5, RPL31, NDUFS3, SNRPB, EEF1A1, SHMT2, NCOR2, GRHPR, LMNA, RPLP0, RPS19, ECH1, PSMD8,
NDUFB7, SLC25A5, RNF126, SIVA1, PARP1, NIBAN2, RBMS1, CCND1, SRSF2, CARM1, S100A9, OGDH, TK1, RHOB, NDUFS2, ID3, FADS1, LGALS3BP, CXXC5, LBR, IDH1, NR5A1, VSIG2, TACC2, TLE5,
CKS2, MCM4, HS6ST1, NHP2, PCBP1, TMEM147, RRM2, HSP90AA1, TUBB2A, ELOVL6, PABPC1, CISD1, AGAP1, HDLBP, ZMYND8, MCM5, HNRNPAB, MAF1, VARS1, POLRMT, MPC2, ERRFI1, UBC

Transcription factor: THAP4 (THAP domain containing 4)
